# abnormal Peyer's patch morphology

Organism: Mus musculus
Source: Mouse Genome Informatics, Mammalian Phenotype annotations of single-gene genotypes

any structural anomaly of the protruding lymphoid tissue located on the mucosa of the small intestine that is composed of densely packed B cell follicles

Genes whose perturbation gives this phenotype (30):
- Bcl3 (B cell leukemia/lymphoma 3): Bcl3<tm1Rie>/Bcl3<tm1Rie> PMID:12055593
- Bcl6 (B cell leukemia/lymphoma 6): Bcl6<tm1.1Toka>/Bcl6<tm1.1Toka> PMID:21636294
- Ccr6 (C-C motif chemokine receptor 6): Ccr6<tm1Gma>/Ccr6<tm1Gma> PMID:11254677; Ccr6<tm1(EGFP)Irw>/Ccr6<tm1(EGFP)Irw> PMID:17392163; Ccr6<tm1Lira>/Ccr6<tm1Lira> PMID:10843382
- Cd207 (CD207 antigen): Cd207<tm1.1Cfg>/Cd207<tm1.1Cfg> PMID:23118208
- Cxcl13 (C-X-C motif chemokine ligand 13): Cxcl13<tm1Cys>/Cxcl13<tm1Cys> PMID:10917533
- Cxcr5 (C-X-C motif chemokine receptor 5): Cxcr5<tm1Lipp>/Cxcr5<tm1Lipp> PMID:8978608
- Dock2 (dedicator of cyto-kinesis 2): Dock2<tm1Tsas>/Dock2<tm1Tsas> PMID:11518968
- fm (foam cell reticulosis): fm/fm
- Foxn1 (forkhead box N1): Foxn1<nu-str>/Foxn1<nu-str>
- Foxp3 (forkhead box P3): Foxp3<tm5.2Ayr>/Foxp3<tm5.2Ayr> PMID:20072126
- Igkc (immunoglobulin kappa constant): Igkc<tm1Bgmn>/Igkc<tm1Bgmn> PMID:7664778
- Irak3 (interleukin-1 receptor-associated kinase 3): Irak3<tm1Flv>/Irak3<tm1Flv> PMID:12150927
- Lgals9 (lectin, galactose binding, soluble 9): Lgals9<tm1.1Cfg>/Lgals9<tm1.1Cfg> PMID:23118208
- Nfkb2 (nuclear factor of kappa light polypeptide gene enhancer in B cells 2, p49/p100): Nfkb2<tm1Rsch>/Nfkb2<tm1Rsch> PMID:12055593
- Nod2 (nucleotide-binding oligomerization domain containing 2): Nod2<tm1Jhgt>/Nod2<tm1Jhgt> PMID:17565376
- Polm (polymerase (DNA directed), mu): Polm<tm1Crey>/Polm<tm1Crey> PMID:12932354
- Prkcz (protein kinase C, zeta): Prkcz<tm1Jmos>/Prkcz<tm1Jmos> PMID:11684013
- Prkdc (protein kinase, DNA activated, catalytic polypeptide): Prkdc<scid>/Prkdc<scid> PMID:8806787
- Ptpn6 (protein tyrosine phosphatase, non-receptor type 6): Ptpn6<me>/Ptpn6<me> PMID:1184950
- Rag2 (recombination activating gene 2): Rag2<tm1Tgi>/Rag2<tm1Tgi> PMID:12618483
- Relb (Relb proto-oncogene, NFKB subunit): Relb<Tg(H2-K1/GH1)106Bri>/Relb<Tg(H2-K1/GH1)106Bri> PMID:1443055
- Runx1 (runt related transcription factor 1): Runx1<tm3Itan>/Runx1<tm3Itan> PMID:21178013
- Socs1 (suppressor of cytokine signaling 1): Socs1<tm1Wehi>/Socs1<tm1Wehi> PMID:9826711
- Spib (Spi-B transcription factor (Spi-1/PU.1 related)): Spib<tm1Ksho>/Spib<tm1Ksho> PMID:22706340
- Tcirg1 (T cell, immune regulator 1, ATPase, H+ transporting, lysosomal V0 protein A3): Tcirg1<tm1Utku>/Tcirg1<tm1Utku> PMID:15294947
- Tlr7 (toll-like receptor 7): Tlr7<em2Anu>/Tlr7<em2Anu> PMID:35477763; Tlr7<em2Anu>/Y PMID:35477763
- Tnf (tumor necrosis factor): Tnf<tm1Gkl>/Tnf<tm1Gkl> PMID:9177215; Tnf<tm1Jods>/Tnf<tm1Jods> PMID:11672536; Tnf<tm1Gkl>/Tnf<tm1Gkl> PMID:16751399
- Tnfrsf1a (tumor necrosis factor receptor superfamily, member 1a): Tnfrsf1a<tm1Blt>/Tnfrsf1a<tm1Blt> PMID:9177215
- Tnip1 (TNFAIP3 interacting protein 1): Tnip1<tm1.1Pcoh>/Tnip1<tm1.1Pcoh> PMID:21606507
- Trp53 (transformation related protein 53): Trp53<tm1.2Awbr>/Trp53<tm1.2Awbr> PMID:21411755; Trp53<tm1.2Awbr>/Trp53<+> PMID:21411755

Further genes annotated to more specific terms (57):
Lyn Igh Nlrp6 Madcam1 Ltb Stk4 Cbfb Id2 Wipf1 Cd79b Ccl21a Nfkbia Ca6 Fgl2 Mir155 Il7r Fas Tnfsf11 Rorc Agr2 Tnfrsf11a Icos Jak3 Tox Rigi
Cacnb4 Nfkb1 Tcra Rgs1 Ikzf1 Nkx2-3 Ctnnb1 Itga4 Il7 Pten Pou2af1 Pycard Sppl2a Tgfb1 Lta Ptpn22 Pik3cd Gcsam Ltbr Prkcd Sharpin Gfra1 Aicda Map3k14 m1Nish
Cyld Il2rg Tnfrsf13b Ighm Itgb7 Sash3 Ccr7

Identifier: MP:0000696
Parent terms: is a abnormal gut-associated lymphoid tissue morphology
Child terms with annotated genes: abnormal Peyer's patch follicle morphology (30); absent Peyer's patches (22); abnormal Peyer's patch number (26); abnormal Peyer's patch size (38)
